microRNA set: PLGLB2
Species: Homo sapiens
Database: miEAA, NPInter mature

microRNAs (17):
hsa-miR-1231, hsa-miR-125a-3p, hsa-miR-1539, hsa-miR-1914-3p, hsa-miR-199a-3p, hsa-miR-199b-3p, hsa-miR-296-3p, hsa-miR-29a-3p, hsa-miR-29b-2-5p, hsa-miR-29c-3p, hsa-miR-3129-5p, hsa-miR-3150a-3p, hsa-miR-3192-5p, hsa-miR-4270, hsa-miR-501-3p, hsa-miR-502-3p, hsa-miR-608
